Structure: abdominal 2 transverse muscle cell
Species: Drosophila melanogaster
Database: Alliance of Genome Resources curated wild-type expression
Description: Any muscle cell (FBbt:00005074) that is part of some abdominal 2 transverse muscle (FBbt:00058534).
Identifier: FBbt:00000717
Parent terms: is a A1-7 transverse muscle cell; is a hypodermal muscle cell of larval abdominal 2; part of abdominal 2 transverse muscle
Child terms with annotated genes: muscle cell of abdominal 2 dorsal transverse muscle 1 (1); abdominal 2 lateral transverse muscle cell (3); muscle cell of abdominal 2 ventral transverse muscle 1 (2)

Genes expressed here (1):
- dpp (decapentaplegic): (embryonic stage 14, in situ reporter) PMID:7821226

Further genes annotated to more specific terms (5):
ap, drl, htl, mtSSB, slou
